modification of synaptic structure (GO:0099563)
Rattus norvegicus, miEAA, GO Annotations indirect mature

microRNAs (1):
rno-miR-29a-3p
